GO term: uridylyltransferase activity
Species: Drosophila melanogaster
Database: Gene Ontology annotations
Description: Catalysis of the transfer of an uridylyl group to an acceptor.
Identifier: GO:0070569
Synonyms: uridyl transferase activity; uridyltransferase activity
Parent terms: is a nucleotidyltransferase activity
Child terms with annotated genes: UDP-N-acetylglucosamine diphosphorylase activity (1); UDP-glucose:hexose-1-phosphate uridylyltransferase activity (1); RNA uridylyltransferase activity (2); UTP-monosaccharide-1-phosphate uridylyltransferase activity (1)
Aspect: molecular function
Evidence codes: IEA electronic annotation

Genes annotated directly (2):
- mmy (mummy): enables, IEA
- UGP (UDP-glucose pyrophosphorylase): enables, IEA

Further genes annotated to more specific terms (3):
- Galt (Galactose-1-phosphate uridylyltransferase)
- mkg-p (monkey king protein)
- Tailor (tailor)
